resistance to chemicals: increased (succinic acid)
Saccharomyces cerevisiae S288C, Saccharomyces Genome Database phenotype annotations

Parent terms: is a resistance to chemicals: increased

Genes whose perturbation gives this phenotype (1):
- GAS1 (1,3-beta-glucanosyltransferase GAS1): unspecified, classical genetics, enhanced acid tolerance PMID:40015526
